GO term: protein localization to Golgi membrane
Species: Sus scrofa
Database: Gene Ontology annotations
Description: A process in which a protein is transported to, or maintained in, a location within a Golgi membrane.
Identifier: GO:1903292
Synonyms: protein localisation in Golgi membrane; protein localisation to Golgi membrane; protein localization in Golgi membrane
Parent terms: is a protein localization to Golgi apparatus; is a protein localization to membrane
Aspect: biological process
Evidence codes: IBA biological aspect of ancestor; IEA electronic annotation

Genes annotated directly (4):
- ARF1 (ADP ribosylation factor 1): involved in, IEA
- ARL5A (ADP ribosylation factor like GTPase 5A): involved in, IBA; IEA
- ARL5B (ADP ribosylation factor like GTPase 5B): involved in, IBA; IEA
- RAB6B (RAB6B, member RAS oncogene family): involved in, IEA
